Gene list: PMC8507148-Table 1.docx-2-SMAD3 SMAD3
Species: Homo sapiens
Database: Enrichr library Rummagene transcription factors
Study: PMC8507148
Set type: gene sets mined from supplementary tables of open-access papers
Resource: https://rummagene.com/

Genes (22):
ADD3 ANGPT2 ARL4C BIN1 FBXL16 FBXL18 GAL3ST3 GGA2 GIT1 HIVEP3 KCNJ11 MAN1C1 NFKBIA PLD2 PLXND1 PPP1R15A PRR29 RASSF5 SH2D3C SLC38A10 TEX19 ZFPM1
